# decreased pancreatic beta cell proliferation

Organism: Mus musculus
Source: Mouse Genome Informatics, Mammalian Phenotype annotations of single-gene genotypes

reduction in the ability of the cells that secrete insulin and are located towards the center of the islets of Langerhans in the pancreas to undergo expansion by cell division

Genes whose perturbation gives this phenotype (8):
- Cacna1d (calcium channel, voltage-dependent, L type, alpha 1D subunit): Cacna1d<tm1Hssh>/Cacna1d<tm1Hssh> PMID:11581302
- Dach1 (dachshund family transcription factor 1): Dach1<tm1Krs>/Dach1<tm1Krs> PMID:20869363
- Hhip (Hedgehog-interacting protein): Hhip<tm1Amc>/Hhip<tm1Amc> PMID:12917290
- Hipk3 (homeodomain interacting protein kinase 3): Hipk3<Gt(OST51087)Lex>/Hipk3<Gt(OST51087)Lex> PMID:22983607
- Mapk14 (mitogen-activated protein kinase 14): Mapk14<tm1.1Dvb>/Mapk14<+> PMID:19619499
- Ppm1d (protein phosphatase 1D magnesium-dependent, delta isoform): Ppm1d<tm1Lad>/Ppm1d<tm1Lad> PMID:19619499
- Pttg1 (pituitary tumor-transforming gene 1): Pttg1<tm1Sme>/Pttg1<tm1Sme> PMID:12626748
- Sgpp2 (sphingosine-1-phosphate phosphatase 2): Sgpp2<tm1Rlp>/Sgpp2<tm1Rlp> PMID:27059959

Identifier: MP:0011820
Synonyms: reduced pancreatic beta cell proliferation
Parent terms: is a decreased cell proliferation; is a abnormal pancreatic beta cell proliferation
